# PE(24:0/P-18:0)

Organism: Homo sapiens
Source: Harmonizome dataset HMDB Metabolites of Enzymes
Set type: metabolite
Association: protein-metabolite associations by manual literature curation
Measurement: association by literature curation

Genes (42):
ABHD4, ATP10A, ATP10B, ATP10D, ATP11A, ATP11B, ATP11C, ATP8A1, ATP8A2, ATP8B1, ATP8B2, ATP8B3, ATP8B4, ATP9A, CEPT1, NAPEPLD, PEBP1, PEBP4, PEMT, PISD, PLA2G10, PLA2G12B, PLA2G1B, PLA2G2D, PLA2G2E,
PLA2G2F, PLA2G3, PLA2G4A, PLA2G4B, PLA2G5, PLA2G6, PLD1, PLD2, PLD3, PLD4, PLSCR1, PLSCR2, PLSCR3, PLSCR4, PLSCR5, PLTP, SELENOI

Link: http://www.hmdb.ca/metabolites/HMDB09742
